Organism: Mus musculus
Source: miEAA, miRTarBase mature

microRNAs (4):
- mmu-miR-186-5p
- mmu-miR-208a-5p
- mmu-miR-335-3p
- mmu-miR-693-3p

microRNA set: Opn5
